microRNA set: GO0006139 nucleobase containing compound metabolic process
Species: Mus musculus
Database: miEAA, miRWalk GO mature

microRNAs (18):
- mmu-miR-124-3p
- mmu-miR-133a-3p
- mmu-miR-149-5p
- mmu-miR-15a-5p
- mmu-miR-17-5p
- mmu-miR-181b-5p
- mmu-miR-1a-3p
- mmu-miR-206-3p
- mmu-miR-223-3p
- mmu-miR-301b-3p
- mmu-miR-30a-5p
- mmu-miR-30e-5p
- mmu-miR-340-5p
- mmu-miR-362-5p
- mmu-miR-425-5p
- mmu-miR-758-3p
- mmu-miR-7b-5p
- mmu-miR-9-5p
